Set: PMC8046804-41467 2021 22478 MOESM11 ESM.xlsx-Del AA-TCGA-Unnamed 35 TEAD1
Species: Homo sapiens
Database: Enrichr library Rummagene transcription factors
Study: PMC8046804
Set type: gene sets mined from supplementary tables of open-access papers
Resource: https://rummagene.com/

Genes (239):
ADAM18, ADAM2, ADAM28, ADAM32, ADAM7, ADAM9, ADAMDEC1, ADGRA2, ADHFE1, ADRA1A, ADRB3, ALKAL1, ANK1, AP3M2, ARFGEF1, ARMC1, ASH2L, ASPH, ATP6V1H, BAG4, BHLHE22, BIN3, BMP1, BNIP3L, BPNT2,
BRF2, C8orf44-SGK3, CA8, CCAR2, CCDC25, CDCA2, CEBPD, CHCHD7, CHD7, CHMP7, CHRNA2, CHRNA6, CHRNB3, CLU, CLVS1, CLXN, COPS5, CPA6, CRH, CSPP1, CYP7A1, CYP7B1, DCTN6, DDHD2, DKK4,
DMTN, DNAJC5B, DOCK5, DOK2, DPYSL2, DUSP26, DUSP4, EBF2, EGR3, EIF4EBP1, ELOC, ELP3, ENTPD4, EPHX2, ERLIN2, ESCO2, EXTL3, EYA1, FAM110B, FBXO16, FGF17, FGFR1, FHIP2B, FNTA, FZD3,
GDAP1, GFRA2, GGH, GINS4, GNRH1, GOLGA7, GOT1L1, GPAT4, GSR, GTF2E2, HGSNAT, HMBOX1, HOOK3, HR, HTRA4, IDO1, IDO2, IKBKB, INTS9, JPH1, KAT6A, KCNB2, KCNU1, KCTD9, KIF13B,
LACTB2, LEPROTL1, LETM2, LGI3, LOXL2, LSM1, LY96, LYN, LYPLA1, MAK16, MBOAT4, MCM4, MCMDC2, MOS, MRPL15, MSC, MTFR1, MYBL1, NCOA2, NEFL, NEFM, NKAIN3, NKX2-6, NKX3-1, NKX6-3,
NPBWR1, NPM2, NRG1, NSD3, NSMAF, NUDT18, NUGGC, OPRK1, PBK, PCMTD1, PDE7A, PDLIM2, PEBP4, PENK, PHYHIP, PIWIL2, PLAG1, PLAT, PLEKHA2, PLPBP, PLPP5, PNMA2, PNOC, POFUT3, POLB,
POLR3D, POMK, PPP1R42, PPP2CB, PPP2R2A, PPP3CC, PRDM14, PREX2, PRKDC, PTK2B, PURG, R3HCC1, RAB11FIP1, RAB2A, RB1CC1, RBPMS, RDH10, REEP4, RGS20, RHOBTB2, RNF122, RNF170, RP1, RPL7, RPS20,
RRS1, SARAF, SBSPON, SCARA3, SCARA5, SDCBP, SDR16C5, SFRP1, SFTPC, SGK3, SLC20A2, SLC25A37, SLC39A14, SLCO5A1, SMIM19, SNAI2, SNTG1, SORBS3, SOX17, SPIDR, ST18, STAR, STAU2, STC1, STMN4,
SULF1, TACC1, TCEA1, TCF24, TCIM, TERF1, TEX15, TGS1, THAP1, TM2D2, TMEM68, TMEM70, TNFRSF10A, TNFRSF10B, TNFRSF10C, TNFRSF10D, TOX, TRAM1, TRIM35, TRIM55, TRPA1, TTI2, TTPA, UBE2V2, UBE2W,
UBXN2B, UBXN8, UNC5D, VCPIP1, VDAC3, VXN, WRN, XKR4, XKR9, XPO7, YTHDF3, ZMAT4, ZNF395, ZNF703
